Aminoacidopathy
Homo sapiens, PanelApp Australia gene panels (green: diagnostic grade; amber: borderline; red: low evidence)

This panel contains genes associated with inborn errors in the metabolism of amino acids. It has been aligned with the classifications by the ClinGen Aminoacidopathy GCEP. This panel is a component of the Metabolic Disorders Superpanel.

Parent terms: is a Metabolic disorders

Genes on the panel (134):
- GLDC (glycine decarboxylase): green, (biallelic; glycine encephalopathy MONDO:0011612) PMID:25736695 PMID:27362913
- ADK (adenosine kinase): green, (biallelic; adenosine kinase deficiency MONDO:0100255) PMID:21963049 PMID:26642971
- MMUT (methylmalonyl-CoA mutase): green, (biallelic; methylmalonic aciduria due to methylmalonyl-CoA mutase deficiency MONDO:0009612) PMID:29152456 PMID:1977311
- GPX4 (glutathione peroxidase 4): green, (biallelic; Spondylometaphyseal dysplasia, Sedaghatian type MONDO:0009593; Disorders of glutathione metabolism) PMID:24706940 PMID:32827718
- SLC1A1 (solute carrier family 1 member 1): amber, (biallelic; dicarboxylic aminoaciduria MONDO:0009110) PMID:21123949
- ALDH7A1 (aldehyde dehydrogenase 7 family member A1): green, (biallelic; pyridoxine-dependent epilepsy MONDO:0009945) PMID:19142996 PMID:16491085
- PRODH2 (proline dehydrogenase 2): red, (biallelic; Hydroxyprolinaemia, MIM# 237000) PMID:27139199
- NAGS (N-acetylglutamate synthase): green, (biallelic; hyperammonemia due to N-acetylglutamate synthase deficiency MONDO:0009377) PMID:15714518 PMID:27037498
- ASNS (asparagine synthetase (glutamine-hydrolyzing)): green, (biallelic; congenital microcephaly - severe encephalopathy - progressive cerebral atrophy syndrome MONDO:0014258) PMID:29375865 PMID:25663424
- SLC25A15 (solute carrier family 25 member 15): green, (biallelic; ornithine translocase deficiency MONDO:0009393 (HHH Syndrome)) PMID:25874378
- ASL (argininosuccinate lyase): green, (biallelic; argininosuccinic aciduria MONDO:0008815) PMID:2263616 PMID:17326097
- AHCY (adenosylhomocysteinase): green, (biallelic; hypermethioninemia with deficiency of S-adenosylhomocysteine hydrolase MONDO:0013404) PMID:13641268 PMID:15024124
- SPR (sepiapterin reductase): green, (biallelic; dopa-responsive dystonia due to sepiapterin reductase deficiency MONDO:0012994) PMID:33903016
- GCDH (glutaryl-CoA dehydrogenase): green, (biallelic; glutaryl-CoA dehydrogenase deficiency MONDO:0009281)
- MCCC1 (methylcrotonyl-CoA carboxylase subunit 1): green, (biallelic; 3-methylcrotonyl-CoA carboxylase deficiency MONDO:0018950) PMID:29152456 PMID:31730530
- MAT1A (methionine adenosyltransferase 1A): green, (biallelic; methionine adenosyltransferase deficiency MONDO:0009607) PMID:9042912 PMID:11320206
- ALDH4A1 (aldehyde dehydrogenase 4 family member A1): green, (biallelic; hyperprolinemia type 2 MONDO:0009401) PMID:2624476 PMID:13835167
- SUGCT (succinyl-CoA:glutarate-CoA transferase): amber, (biallelic; glutaric acidemia type 3 MONDO:0009283) PMID:18926513 PMID:28766179
- GATM (glycine amidinotransferase): green, (biallelic; AGAT deficiency MONDO:0012996) PMID:26490222 PMID:23770102
- SLC25A13 (solute carrier family 25 member 13): green, (biallelic; citrin deficiency MONDO:0016602) PMID:18367750 PMID:10369257
- GLUL (glutamate-ammonia ligase): green, (biallelic; congenital brain dysgenesis due to glutamine synthetase deficiency MONDO:0012393) PMID:25870278 PMID:20140959
- SLC6A6 (solute carrier family 6 member 6): green, (biallelic; Hypotaurinemic retinal degeneration and cardiomyopathy MMI#145350) PMID:31903486 PMID:31345061
- AMT (aminomethyltransferase): green, (biallelic; glycine encephalopathy MONDO:0011612) PMID:27362913 PMID:8005589
- OAT (ornithine aminotransferase): green, (biallelic; ornithine aminotransferase deficiency MONDO:0009796) PMID:609808 PMID:23076989
- OTC (ornithine transcarbamylase): green, (x-linked; ornithine carbamoyltransferase deficiency MONDO:0010703) PMID:26059767
- GAD1 (glutamate decarboxylase 1): green, (biallelic; Developmental and epileptic encephalopathy 89, MIM# 619124) PMID:28454995 PMID:31144778
- SLC36A2 (solute carrier family 36 member 2): red, (both monoallelic and biallelic; iminoglycinuria MONDO:0009448) PMID:19033659 PMID:26141664
- CLPB (ClpB family mitochondrial disaggregase): green, (both monoallelic and biallelic; 3-methylglutaconic aciduria with cataracts, neurologic involvement and neutropenia MONDO:0014561; 3-methylglutaconic aciduria, type VIIA, autosomal dominant, MI) PMID:29152456 PMID:25597510
- SLC25A22 (solute carrier family 25 member 22): green, (biallelic; Developmental and epileptic encephalopathy MONDO:0100062) PMID:15592994 PMID:19780765
- SLC1A3 (solute carrier family 1 member 3): green, (monoallelic; episodic ataxia type 6 MONDO:0012982)
- HAL (histidine ammonia-lyase): red, (biallelic; histidinemia MONDO:0009345) PMID:15806399
- HIBCH (3-hydroxyisobutyryl-CoA hydrolase): green, (biallelic; 3-hydroxyisobutyryl-CoA hydrolase deficiency MONDO:0009603) PMID:29152456 PMID:26026795
- PTS (6-pyruvoyltetrahydropterin synthase): green, (biallelic; BH4-deficient hyperphenylalaninemia A MONDO:0009863) PMID:22729819 PMID:21542064
- MMACHC (metabolism of cobalamin associated C): green, (biallelic; methylmalonic aciduria and homocystinuria type cblC MONDO:0010184) PMID:26149271 PMID:28693988
- BCKDK (branched chain keto acid dehydrogenase kinase): green, (biallelic; branched-chain keto acid dehydrogenase kinase deficiency MONDO:0013970) PMID:22956686 PMID:24449431
- DHTKD1 (dehydrogenase E1 and transketolase domain containing 1): green, (biallelic; 2-aminoadipic 2-oxoadipic aciduria MONDO:0008774) PMID:26141459 PMID:25860818
- HOGA1 (4-hydroxy-2-oxoglutarate aldolase 1): green, (biallelic; primary hyperoxaluria type 3 MONDO:0013327; Disorders of ornithine, proline and hydroxyproline metabolism) PMID:26401545 PMID:21896830
- GRM6 (glutamate metabotropic receptor 6): green, (biallelic; GRM6-related retinopathy MONDO:0800397) PMID:22008250
- SLC3A1 (solute carrier family 3 member 1): green, (biallelic; cystinuria MONDO:0009067) PMID:8054986 PMID:16374432
- MTHFR (methylenetetrahydrofolate reductase): green, (biallelic; homocystinuria due to methylene tetrahydrofolate reductase deficiency MONDO:0009353) PMID:26872964
- CTH (cystathionine gamma-lyase): green, (biallelic; cystathioninuria MONDO:0009058) PMID:20584029 PMID:19428278
- AGA (aspartylglucosaminidase): green, (biallelic; Canavan disease MONDO:0010079)
- ACSF3 (acyl-CoA synthetase family member 3): green, (biallelic; combined malonic and methylmalonic acidemia MONDO:0013661)
- PHYKPL (5-phosphohydroxy-L-lysine phospho-lyase): red, (biallelic; phosphohydroxylysinuria MONDO:0014008) PMID:23242558
- DNAJC12 (DnaJ heat shock protein family (Hsp40) member C12): green, (biallelic; hyperphenylalaninemia due to DNAJC12 deficiency MONDO:0044304) PMID:28132689 PMID:30179615
- BCKDHB (branched chain keto acid dehydrogenase E1 subunit beta): green, (biallelic; maple syrup urine disease type 1B MONDO:0023692) PMID:29152456 PMID:34883003
- PYCR1 (pyrroline-5-carboxylate reductase 1): green, (biallelic; autosomal recessive cutis laxa type 2B MONDO:0013051) PMID:19576563 PMID:19648921
- CA5A (carbonic anhydrase 5A): green, (biallelic; hyperammonemic encephalopathy due to carbonic anhydrase VA deficiency MONDO:0014332) PMID:24530203 PMID:26913920
- PCCB (propionyl-CoA carboxylase subunit beta): green, (biallelic; propionic acidemia MONDO:0011628) PMID:29152456 PMID:7386459
- HMGCL (3-hydroxy-3-methylglutaryl-CoA lyase): green, (biallelic; 3-hydroxy-3-methylglutaric aciduria MONDO:0009520) PMID:29152456 PMID:8617516
- QDPR (quinoid dihydropteridine reductase): green, (biallelic; dihydropteridine reductase deficiency MONDO:0009862) PMID:14114862 PMID:3033643
- PSPH (phosphoserine phosphatase): green, (biallelic; neurometabolic disorder due to serine deficiency MONDO:0018162) PMID:27604308
- PRODH (proline dehydrogenase 1): green, (biallelic; hyperprolinemia type 1 MONDO:0009400) PMID:12217952
- MMAB (metabolism of cobalamin associated B): green, (biallelic; methylmalonic aciduria, cblB type MONDO:0009614) PMID:29152456
- HAAO (3-hydroxyanthranilate 3,4-dioxygenase): green, (biallelic; vertebral, cardiac, renal, and limb defects syndrome 1 MONDO:0060554) PMID:37499065 PMID:28792876
- FAH (fumarylacetoacetate hydrolase): green, (biallelic; tyrosinemia type I MONDO:0010161) PMID:20301688 PMID:8318997
- MCEE (methylmalonyl-CoA epimerase): green, (biallelic; methylmalonic acidemia due to methylmalonyl-CoA epimerase deficiency MONDO:0009615) PMID:16697227 PMID:17823972
- CPS1 (carbamoyl-phosphate synthase 1): green, (biallelic; carbamoyl phosphate synthetase I deficiency disease MONDO:0009376) PMID:9862865 PMID:29801986
- GCLC (glutamate-cysteine ligase catalytic subunit): green, (biallelic; Gamma-glutamylcysteine synthetase deficiency MONDO:0009259; Disorders of glutathione metabolism) PMID:28571779 PMID:10515893
- MMAA (metabolism of cobalamin associated A): green, (biallelic; methylmalonic aciduria, cblA type MONDO:0009613) PMID:29152456
- TDO2 (tryptophan 2,3-dioxygenase): red, (biallelic; familial hypertryptophanemia MONDO:0010907) PMID:28285122
- MMADHC (metabolism of cobalamin associated D): green, (biallelic; methylmalonic aciduria and homocystinuria type cblD MONDO:0010185) PMID:29152456 PMID:27604308
- PCBD1 (pterin-4 alpha-carbinolamine dehydratase 1): green, (biallelic; pterin-4 alpha-carbinolamine dehydratase 1 deficiency MONDO:0009908) PMID:19234759
- SLC7A9 (solute carrier family 7 member 9): green, (biallelic; cystinuria MONDO:0009067) PMID:23532419 PMID:16609684
- GRHPR (glyoxylate and hydroxypyruvate reductase): green, (biallelic; primary hyperoxaluria type 2 MONDO:0009824; Disorders of glyoxylate and oxalate metabolism) PMID:24116921
- PSAT1 (phosphoserine aminotransferase 1): green, (biallelic; neurometabolic disorder due to serine deficiency MONDO:0018162) PMID:26610677 PMID:12633500
- PHGDH (phosphoglycerate dehydrogenase): green, (biallelic; neurometabolic disorder due to serine deficiency MONDO:0018162) PMID:37347880 PMID:19235232
- MTR (5-methyltetrahydrofolate-homocysteine methyltransferase): green, (biallelic; methylcobalamin deficiency type cblG MONDO:0009609) PMID:12068375 PMID:30651581
- SHMT2 (serine hydroxymethyltransferase 2): green, (biallelic; neurodevelopmental disorder with cardiomyopathy, spasticity, and brain abnormalities MONDO:0030866) PMID:33015733 PMID:35398349
- CBS (cystathionine beta-synthase): green, (biallelic; classic homocystinuria MONDO:0009352) PMID:20301697 PMID:18987302
- GLS (glutaminase): green, (both monoallelic and biallelic; Glutaminase deficiency MONDO:0600001; Infantile cataract, skin abnormalities, glutamate excess, and impaired intellectual development MONDO:0032685) PMID:29468182 PMID:30575854
- TAFAZZIN (tafazzin, phospholipid-lysophospholipid transacylase): green, (x-linked; 3-methylglutaconic aciduria MONDO:0017359) PMID:29152456
- ARG1 (arginase 1): green, (biallelic; hyperargininemia MONDO:0008814) PMID:16747805 PMID:23859858
- DBT (dihydrolipoamide branched chain transacylase E2): green, (biallelic; maple syrup urine disease MONDO:0009563) PMID:29152456 PMID:20570198
- SLC1A4 (solute carrier family 1 member 4): green, (biallelic; spastic tetraplegia-thin corpus callosum-progressive postnatal microcephaly syndrome MONDO:0014725)
- PEPD (peptidase D): green, (biallelic; Prolidase deficiency MONDO:0008221) PMID:2365824 PMID:19308961
- AASS (aminoadipate-semialdehyde synthase): green, (biallelic; hyperlysinemia MONDO:0009388) PMID:23890588 PMID:10775527
- PPM1K (protein phosphatase, Mg2+/Mn2+ dependent 1K): amber, (biallelic; Maple syrup urine disease, mild variant MONDO:0014057) PMID:29152456 PMID:23086801
- GSS (glutathione synthetase): green, (biallelic; inherited glutathione synthetase deficiency MONDO:0017909) PMID:17397529
- SLC1A2 (solute carrier family 1 member 2): green, (monoallelic; developmental and epileptic encephalopathy, 41 MONDO:0014916) PMID:23934111 PMID:27476654
- MCCC2 (methylcrotonyl-CoA carboxylase subunit 2): green, (biallelic; 3-methylcrotonyl-CoA carboxylase deficiency MONDO:0018950) PMID:29152456 PMID:31730530
- SERAC1 (serine active site containing 1): green, (biallelic; 3-methylglutaconic aciduria with deafness, encephalopathy, and Leigh-like syndrome MONDO:0013875) PMID:29152456 PMID:29205472
- LMBRD1 (LMBR1 domain containing 1): green, (biallelic; methylmalonic aciduria and homocystinuria type cblF MONDO:0010183) PMID:20301503 PMID:19136951
- HPD (4-hydroxyphenylpyruvate dioxygenase): green, (both monoallelic and biallelic; tyrosinemia type III MONDO:0010162; hawkinsinuria MONDO:0007700)
- SLC7A7 (solute carrier family 7 member 7): green, (biallelic; lysinuric protein intolerance MONDO:0009109) PMID:10080182 PMID:10080183
- AUH (AU RNA binding methylglutaconyl-CoA hydratase): green, (biallelic; 3-methylglutaconic aciduria type 1 MONDO:0009610) PMID:29152456 PMID:12434311
- NFE2L2 (NFE2 like bZIP transcription factor 2): green, (monoallelic; Immunodeficiency, developmental delay, and hypohomocysteinemia MONDO:0060591; Disorders of glutathione metabolism) PMID:29018201
- IVD (isovaleryl-CoA dehydrogenase): green, (biallelic; isovaleric acidemia MONDO:0009475) PMID:29152456 PMID:15486829
- DMGDH (dimethylglycine dehydrogenase): red, (biallelic; dimethylglycine dehydrogenase deficiency MONDO:0011610) PMID:11231903
- SLC6A19 (solute carrier family 6 member 19): green, (biallelic; Hartnup disease MONDO:0009324) PMID:15286787 PMID:15286788
- MTRR (5-methyltetrahydrofolate-homocysteine methyltransferase reductase): green, (biallelic; methylcobalamin deficiency type cblE MONDO:0009354) PMID:10484769 PMID:12555939
- ALDH18A1 (aldehyde dehydrogenase 18 family member A1): green, (both monoallelic and biallelic; P5CS deficiency MONDO:0100126) PMID:32017139 PMID:26026163
- GCH1 (GTP cyclohydrolase 1): green, (both monoallelic and biallelic (but biallelic mutations cause a more severe disease form); GTP cyclohydrolase I deficiency MONDO:0100184)
- ASS1 (argininosuccinate synthase 1): green, (biallelic; citrullinemia type I MONDO:0008988) PMID:19006241
- HYKK (hydroxylysine kinase): red, (unknown; inborn disorder of lysine and hydroxylysine metabolism MONDO:0017351) PMID:23242558
- XPNPEP3 (X-prolyl aminopeptidase 3): green, (biallelic; Nephronophthisis-like nephropathy 1 MONDO:0013163) PMID:32660933 PMID:20179356
- DNAJC19 (DnaJ heat shock protein family (Hsp40) member C19): green, (biallelic; 3-methylglutaconic aciduria type 5 MONDO:0012435) PMID:29152456 PMID:16055927
- SLC7A5 (solute carrier family 7 member 5): red, (unknown; Large neutral amino acid transporter deficiency (MIM#600182)) PMID:29884839
- ACAT1 (acetyl-CoA acetyltransferase 1): green, (biallelic; beta-ketothiolase deficiency MONDO:0008760) PMID:29152456
- BCKDHA (branched chain keto acid dehydrogenase E1 subunit alpha): green, (biallelic; maple syrup urine disease type 1A MONDO:0023691) PMID:29152456 PMID:34883003
- SLC6A8 (solute carrier family 6 member 8): green, (x-linked; creatine transporter deficiency MONDO:0010305) PMID:27604308 PMID:16738945
- PAH (phenylalanine hydroxylase): green, (biallelic; phenylketonuria MONDO:0009861)
- SLC38A8 (solute carrier family 38 member 8): green, (biallelic; foveal hypoplasia - optic nerve decussation defect - anterior segment dysgenesis syndrome MONDO:0012216) PMID:32744312 PMID:24290379
- SUOX (sulfite oxidase): green, (biallelic; isolated sulfite oxidase deficiency MONDO:0010089) PMID:28980090
- PCCA (propionyl-CoA carboxylase subunit alpha): green, (biallelic; propionic acidemia MONDO:0011628) PMID:29152456 PMID:17966092
- KMO (kynurenine 3-monooxygenase): red, (biallelic; pellagra MONDO:0019975)
- UROC1 (urocanate hydratase 1): amber, (biallelic; urocanic aciduria MONDO:0010167) PMID:19304569 PMID:30619714
- GCSH (glycine cleavage system protein H): green, (biallelic; glycine encephalopathy MONDO:0011612) PMID:33890291 PMID:36190515
- ASPNAT (aspartate N-acetyltransferase): red, (biallelic; N-acetylaspartate deficiency MONDO:0013549) PMID:19807691
- GLUD1 (glutamate dehydrogenase 1): green, (monoallelic; hyperinsulinism-hyperammonemia syndrome MONDO:0011717) PMID:9571255 PMID:11214910
- ACADSB (acyl-CoA dehydrogenase short/branched chain): green, (biallelic; 2-methylbutyryl-CoA dehydrogenase deficiency MONDO:0012392) PMID:25778941 PMID:17945527
- DLD (dihydrolipoamide dehydrogenase): green, (biallelic; pyruvate dehydrogenase E3 deficiency MONDO:0009529) PMID:3769994 PMID:8506365
- SLC6A20 (solute carrier family 6 member 20): red, (monoallelic; Hyperglycinuria MONDO:0007677) PMID:36820062 PMID:19033659
- GNMT (glycine N-methyltransferase): red, (biallelic; glycine N-methyltransferase deficiency MONDO:0011698) PMID:11810299 PMID:14739680
- TAT (tyrosine aminotransferase): green, (biallelic; tyrosinemia type II MONDO:0010160) PMID:9544843 PMID:16917729
- OPA3 (outer mitochondrial membrane lipid metabolism regulator OPA3): green, (biallelic; 3-methylglutaconic aciduria type 3 MONDO:0009787) PMID:29152456
- SELENBP1 (selenium binding protein 1): green, (biallelic; extraoral halitosis due to methanethiol oxidase deficiency MONDO:0029144) PMID:29255262
- GSTZ1 (glutathione S-transferase zeta 1): green, (biallelic; maleylacetoacetate isomerase deficiency MONDO:0060527) PMID:27876694 PMID:38535121
- FMO3 (flavin containing dimethylaniline monoxygenase 3): green, (biallelic; trimethylaminuria MONDO:0011182) PMID:31317802 PMID:28649550
- OPLAH (5-oxoprolinase, ATP-hydrolysing): red, (biallelic; 5-oxoprolinase deficiency MONDO:0009825; Disorders of glutathione metabolism) PMID:27477828 PMID:27604308
- BCAT2 (branched chain amino acid transaminase 2): green, (biallelic; hypervalinemia and hyperleucine-isoleucinemia MONDO:0100058) PMID:14755340 PMID:25653144
- MPST (mercaptopyruvate sulfurtransferase): red, (unknown; encephalopathy due to beta-mercaptolactate-cysteine disulfiduria MONDO:0009585)
- GSR (glutathione-disulfide reductase): amber, (biallelic; Hemolytic anemia due to glutathione reductase deficiency MONDO:0019531; Disorders of glutathione metabolism) PMID:17185460 PMID:31122244
- GAMT (guanidinoacetate N-methyltransferase): green, (biallelic; guanidinoacetate methyltransferase deficiency MONDO:0012999) PMID:20301745 PMID:17466557
- TYR (tyrosinase): green, (biallelic; oculocutaneous albinism type 1 MONDO:0018135) PMID:2511845 PMID:32411182
- TH (tyrosine hydroxylase): green, (biallelic; tyrosine hydroxylase deficiency MONDO:0100064) PMID:30383639 PMID:29225908
- HIBADH (3-hydroxyisobutyrate dehydrogenase): red, (biallelic; 3-hydroxyisobutyric aciduria MONDO:0009371) PMID:34176136 PMID:35174513
- ALDH6A1 (aldehyde dehydrogenase 6 family member A1): green, (biallelic; methylmalonate semialdehyde dehydrogenase deficiency MONDO:0013579) PMID:29152456 PMID:32151545
- HGD (homogentisate 1,2-dioxygenase): green, (biallelic; alkaptonuria MONDO:0008753) PMID:8782815 PMID:9529363
- SARDH (sarcosine dehydrogenase): red, (biallelic; sarcosinemia MONDO:0010008) PMID:22825317
- PYCR2 (pyrroline-5-carboxylate reductase 2): green, (biallelic; Hypomyelinating leukodystrophy 10 MONDO:0014632; Disorders of ornithine, proline and hydroxyproline metabolism) PMID:25865492 PMID:27130255
- KYNU (kynureninase): green, (biallelic; vertebral, cardiac, renal, and limb defects syndrome 2 MONDO:0060555)
- ACAD8 (acyl-CoA dehydrogenase family member 8): green, (biallelic; isobutyryl-CoA dehydrogenase deficiency MONDO:0012648) PMID:29152456 PMID:34544473
- ACY1 (aminoacylase 1): green, (biallelic; aminoacylase 1 deficiency MONDO:0012368) PMID:4997716 PMID:24117009
